GO term: subsynaptic reticulum
Species: Drosophila melanogaster
Database: Gene Ontology annotations
Description: An elaborate tubulolamellar membrane system that underlies the postsynaptic cell membrane.
Identifier: GO:0071212
Synonyms: SSR
Parent terms: is a intracellular membrane-bounded organelle; part of cytoplasm; part of type I terminal bouton
Aspect: cellular component
Evidence codes: IDA direct assay; IMP mutant phenotype

Genes annotated directly (12):
- Alk (Anaplastic lymphoma kinase): located in, IDA PMID:22949158
- cact (cactus): located in, IDA PMID:10192771
- dl (dorsal): located in, IDA PMID:26167685
- dlg1 (discs large 1): located in, IDA PMID:27838296
- ena (enabled): located in, IDA PMID:24718988
- Lrrk (Leucine-rich repeat kinase): located in, IDA PMID:28482024
- metro (menage a trois): located in, IDA PMID:20427642
- Past1 (Putative Achaete Scute Target 1): located in, IDA PMID:26202464
- SH3PX1 (SH3 and PX domain containing 1): located in, IDA PMID:26567222; IMP PMID:30518551
- stau (staufen): located in, IDA PMID:24951879
- Synd (Syndapin): located in, IDA PMID:19244343
- Vps35 (Vacuolar protein sorting 35): located in, IDA PMID:28482024
